Set: PMC3145766-pone.0022856.s007.xlsx-Down-reg-overrep-bp-BINGO-Unnamed 134
Species: Homo sapiens
Database: Enrichr library Rummagene signatures
Study: PMC3145766
Set type: gene sets mined from supplementary tables of open-access papers
Resource: https://rummagene.com/

Labelled down (9):
ANXA5, CDC123, CRISPLD2, CYYR1, HEPH, MCM4, PCM1, PRP4K, SNAI2
